BL5576 (CEP110)
Homo sapiens, Harmonizome dataset NURSA Protein Complexes

Set type: protein complex
Association: protein-protein complex associations by identification of protein in complex recovered using IP-MS
Measurement: protein complex by immuno-precipitation followed by mass spectrometry

Genes (178):
ACTB, ACTC1, ACTG1, ALDOA, ANXA5, ASCC2, BAZ1B, C4B, CALM3, CBFA2T2, CBR1, CCP110, CCT3, CCT8, CDC5L, CEP43, CEP97, CHAMP1, CRBN, CSTA, CUL4A, DCD, DDB1, DDX21, DDX24,
DDX50, DEK, DHX9, DKC1, DSG1, EEF1A1, EEF1A2, EEF1B2P3, EEF1G, EFHC2, EIF4A3, ELOB, ELOC, ENO1, EPB41L2, EPRS1, EXOSC10, EXOSC6, EZR, FBL, FHL3, FIP1L1, FKBP4, GAPDH, GAR1,
H2AC18, H2AC7, H2AC8, H2BC10, HCFC1, HNRNPA1, HNRNPA2B1, HNRNPA3, HNRNPF, HNRNPH2, HNRNPM, HNRNPR, HNRNPU, HRNR, HSP90AA1, HSP90AB1, HSP90B1, HSPA1B, HSPA1L, HSPA2, HSPA5, HSPA8, HSPA9, HSPB1, HSPE1,
IGFBP3, IRF2BP2, JPT2, KARS1, KDM1A, LDHA, LMNA, LUC7L2, MATR3, MCM7, MDC1, MKI67, MVP, MZT2B, NEDD1, NES, NF2, NHP2, NME1-NME2, NOLC1, NOP2, NOP56, NOP58, NPM1, NUCLEOLIN,
NUMA1, PCBP2, PCMT1, PGAM2, POGZ, POLR1A, POLR1C, PPIA, PPP2CA, PPP2R3C, PRDX1, PRKDC, PRPF40A, PSMD2, RAD50, RBM15, RBM39, RFC1, RFC3, RPL10A, RPL13, RPL15, RPL17P39, RPL18, RPL18P4,
RPL21, RPL3, RPL31, RPL4, RPL7, RPL7A, RPL8, RPLP0, RPLP1, RPLP2, RPS27A, RPS6, RPS8, RUVBL2, SLTM, SMARCC2, SNRPD2, SPTBN1, SRP14, STOM, SUPT16H, TAF10, TARDBP, TBL3, TCOF1,
TJP2, TOP1, TOP2A, TOP2B, TP53BP1, TPI1, TPR, TRIM28, TSPYL1, TUBA1B, TUBA3E, TUBB, TUBB2A, TUBB4B, TUBB6, TUBG1, TUBG2, TUBGCP2, TUBGCP3, TUBGCP6, U2AF1, U2AF2, VIM, XPO4, YBX1,
YWHAG, ZC3HC1, ZMYND8
